PMC7181646-41523 2020 157 MOESM4 ESM.xlsx-RNAseq KD Vs Control DEG-Gene ID AR
Homo sapiens, Enrichr library Rummagene transcription factors

Study: PMC7181646
Set type: gene sets mined from supplementary tables of open-access papers
Resource: https://rummagene.com/

Genes (1594):
AAK1, AAR2, AARS2, ABCA13, ABCA3, ABCB11, ABCC5, ABHD10, ABHD17C, ABHD2, ABI2, ABL2, ABLIM1, ABRACL, ABTB3, ACACA, ACADM, ACBD5, ACLY, ACOX3, ACP5, ACTG2, ACTR6, ACVR1B, ACYP2,
ADAM12, ADAR, ADCY6, ADCY9, ADD1, ADGRF1, ADGRF3, ADGRG2, ADGRG7, ADGRL1, ADORA1, ADORA2B, AFAP1, AFAP1L1, AGAP1, AGFG2, AGO1, AGO2, AGPAT3, AGR2, AHR, AIF1L, AIG1, AK6, AKAP13,
AKNA, AKR1B1, AKT3, ALG10, ALG10B, AMER1, AMFR, AMOT, AMOTL1, AMOTL2, ANAPC11, ANKFY1, ANKRA2, ANKRD1, ANKRD22, ANKS6, ANTXR2, ANXA1, AP1AR, AP1B1, AP1G1, AP2S1, AP3M2, APBB3, APLN,
APOBEC2, APOBEC3B, APOBEC3D, APOBEC3F, APOBEC3G, APOBEC3H, ARCN1, AREG, ARFGEF2, ARFGEF3, ARGLU1, ARHGAP12, ARHGAP26, ARHGAP31, ARHGAP35, ARHGAP45, ARHGEF10L, ARHGEF12, ARID1A, ARID1B, ARL10, ARL13B, ARL4A, ARL6, ARL6IP6,
ARPC3, ARRB1, ARSB, ART3, ASB1, ASPHD2, ATAD3A, ATAD3B, ATAD3C, ATF1, ATOX1, ATP11A, ATP13A2, ATP2A2, ATP2B4, ATP5F1E, ATP5F1EP2, ATP5IF1, ATP5MC1, ATP5MJ, ATP5PF, ATP6AP2, ATP6V0A1, ATRAID, AXL,
AZGP1, B2M, B4GALT1, BACE1, BAHD1, BANF1, BAZ2B, BBLN, BBS10, BCHE, BCKDHB, BCL11A, BCL2A1, BCL9, BCR, BEND3, BET1, BEX3, BIRC3, BLTP2, BLTP3A, BNIP3, BOC, BOK, BOP1,
BRD4, BRK1, BRSK2, BSPRY, BST2, BTC, BTF3, BTG1, C1R, C2CD2, C2CD5, C5, CA2, CA9, CABLES1, CACNA1D, CAD, CALB2, CALD1, CAMK2B, CAMSAP1, CANT1, CAP1, CAPN15, CAPN6,
CAPN8, CAPRIN1, CARMIL1, CASP1, CAVIN1, CBLB, CBR4, CBX2, CBX3, CBX5, CCDC191, CCDC6, CCDC71L, CCDC91, CCDC97, CCL20, CCL28, CCN1, CCN2, CCND1, CCND2, CCNF, CCNJL, CCNL2, CCNY,
CD109, CD180, CD55, CD74, CD9, CDAN1, CDC23, CDC25A, CDC42EP3, CDC42SE1, CDC7, CDCA8, CDCP1, CDH13, CDH19, CDK1, CDK12, CDK7, CDR2L, CDS2, CEACAM1, CEACAM5, CEACAM6, CEACAM7, CEBPD,
CELSR1, CEMIP, CENPH, CENPO, CEP131, CEP170B, CEP250, CEP41, CEP44, CEP57, CEP70, CEP85, CERK, CES2, CETN2, CETN3, CFAP36, CFAP68, CFH, CGN, CHAF1A, CHD3, CHD7, CHD8, CHERP,
CHMP1A, CHMP5, CHP1, CHST3, CHST4, CIAO2A, CIB1, CIBAR1, CIRBP, CKS1B, CKS2, CLCN5, CLDN1, CLDN20, CLDND1, CLEC16A, CLK1, CLN6, CLN8, CLPTM1L, CLUH, CMC1, CMTM6, CNFN, CNN2,
CNNM1, CNNM4, CNOT9, CNTN3, COBL, COG6, COL17A1, COL4A1, COL4A2, COL9A3, COMMD6, COMMD8, COPA, COPG1, COPS9, COX17, COX5B, COX6A1, COX6B1, COX6C, COX7A2, COX7A2P2, COX7B, COX7C, COX8A,
COXFA4, COXFA4L2, CP, CPE, CPT1A, CPVL, CRABP2, CREG1, CRYZ, CSNK1G1, CSNK2A2, CSPG4, CSRNP1, CSRP1, CSRP2, CST3, CSTA, CSTB, CTDP1, CTIF, CTPS2, CTSC, CTSL, CTSV, CUX1,
CWC27, CWF19L1, CXCL1, CXCL14, CXCL2, CXCL3, CYFIP2, DAPP1, DAZAP2, DBI, DBN1, DCAF1, DCTN1, DCTN4, DCTN6, DCX, DDA1, DDAH1, DDB1, DDX49, DDX51, DECR1, DENND2B, DEPP1, DEPTOR,
DFFA, DGCR8, DGLUCY, DGUOK, DHRS13, DHRS3, DHTKD1, DHX33, DHX37, DHX38, DHX57, DHX9, DIDO1, DIPK2A, DKK1, DLGAP5, DLL1, DLST, DMBT1, DNAH17, DNAJC11, DNAJC16, DNAJC3, DNAJC5, DNMT3A,
DNMT3B, DOCK3, DOCK5, DOCK6, DPM3, DPYD, DPYSL2, DPYSL3, DRAP1, DRC2, DSTYK, DTL, DTNB, DTX4, DUSP10, DUSP7, DYNC1H1, DYNLRB1, DYNLT3, DYSF, DZIP3, E2F2, EBF1, ECE1, EEF1D,
EEF1E1, EFCAB7, EFNA5, EFTUD2, EGR3, EHMT2, EID1, EIF2A, EIF3E, EIF4A2, EIF4E, EIF4EBP2, EIF4G1, EIF4G2, ELF4, ELOA, ELOB, EMID1, EML2, ENDOD1, ENSA, ENY2, EP400, EPAS1, EPB41L4B,
EPDR1, EPG5, EPHB2, EPN3, EPOP, EPPK1, ERBB3, ERC1, ERCC2, EREG, ERMP1, ERP29, ESD, ESRP2, ETHE1, ETV1, ETV3, ETV6, EVA1A, EVI5L, EXOC6B, EXOSC6, EYA3, F2R, FAAP100,
FADS1, FAF2, FAM107B, FAM124A, FAM131B, FAM168A, FAM168B, FAM20C, FAM220A, FAM220BP, FAM222B, FAM234B, FAM3C, FAM53C, FAM76B, FANCD2, FARP1, FARP2, FASTKD5, FAT2, FBLIM1, FBXL18, FBXL20, FBXO25, FBXO32,
FBXO4, FBXO45, FERMT2, FEZ2, FGFBP1, FGFR2, FKBP14, FKBP7, FLNB, FLRT3, FN1, FNIP2, FOCAD, FOS, FOSL2, FOXI3, FOXK1, FOXK2, FOXM1, FOXP1, FOXQ1, FPGT, FRMD4B, FRMD5, FSTL1,
FTH1, FYB1, FYCO1, FZD5, GABRE, GABRP, GADD45A, GALNT1, GALNT10, GALNT6, GAN, GAS1, GATAD2A, GATAD2B, GATM, GBF1, GCN1, GDI1, GDPD5, GEMIN4, GEMIN5, GFRA1, GGA2, GJA5, GJB2,
GJB4, GJB5, GJC1, GNAI2, GNAO1, GNAZ, GNL3L, GOLGA3, GON7, GPATCH8, GPC4, GPR137B, GPR161, GPRIN1, GPRIN3, GPX3, GPX8, GRAMD4, GRB14, GRIK2, GRN, GSAP, GSE1, GTF2F2, GTF3C1,
GTF3C4, GUCY1B1, GULP1, GXYLT2, GYS1, H2AJ, HAS2, HAT1, HBEGF, HCFC1, HCFC1R1, HDAC4, HDAC9, HDLBP, HEATR1, HEG1, HERC1, HERC2, HGH1, HIBADH, HIF1A, HIF1AN, HINT1, HIPK2, HMCN1,
HMGB2, HMGN3, HMMR, HNMT, HNRNPDL, HNRNPH2, HOXA10, HPGD, HR, HS3ST1, HS3ST2, HS3ST3A1, HS3ST3B1, HSBP1, HSD17B10, HSP90B1, HSP90B2P, HSPB1, HSPE1, HSPG2, HTR7, HTRA1, HTT, HUWE1, IBA57,
ID1, IFI27, IFI27L1, IFI27L2, IFITM2, IFITM3, IFNGR1, IFT57, IFT81, IGF1R, IGFBP3, IGFBP6, IGSF3, IL13RA2, IL15, IL17RA, IL17RD, IL18, IL1A, IL1B, IL1RN, IMPDH1, INAVA, INHBA, INO80C,
INPP5A, INPP5K, INSR, INTS1, INTS3, INTS5, INTS6L, INTS8, IP6K1, IPPK, IQSEC1, IRAK2, IRX5, ISG20L2, ITGB1, ITGB2, ITGB3, ITGBL1, ITIH6, ITPKB, ITPRID2, IVD, IVL, IZUMO4, JADE3,
JAG2, JRK, KATNAL1, KAZN, KBTBD11, KCNK2, KCTD14, KCTD20, KDM3B, KDM4B, KDM5B, KDM5C, KIAA1210, KIAA1549, KIAA1671, KIAA1755, KIF18A, KIF1B, KIF1C, KIF21A, KIRREL1, KITLG, KIZ, KLF2, KLHDC10,
KLHL18, KLHL21, KLHL25, KLHL29, KMT2D, KNOP1, KPNA3, KPNA6, KRR1, KRT10, KRT23, KRT80, KYNU, LACC1, LACTB2, LAMA3, LAMC1, LAMTOR2, LAMTOR3, LAMTOR4, LAMTOR5, LARP4B, LARP7, LASP1, LCA5,
LCN2, LEMD1, LEPR, LETM1, LGALS1, LGALS3BP, LGALS8, LIF, LIG1, LIMD1, LINGO2, LMLN, LMO4, LMX1B, LONRF3, LOXL2, LPAR6, LPCAT1, LRAT, LRIF1, LRIG1, LRRC59, LRRCC1, LRRK1, LSM12,
LSS, LTBP2, LTBP4, LURAP1L, LUZP1, LY6E, LYPD3, MACF1, MAOB, MAP1S, MAP3K12, MAP3K14, MAP3K9, MAP4, MAP7D1, MAPKBP1, MAPRE3, MAPT, MARF1, MAST2, MAST3, MAT1A, MAVS, MAZ, MCAM,
MCTP1, MDFI, MDM4, MDN1, MEGF8, METAP2, METTL14, METTL16, METTL18, METTL2A, METTL2B, MFSD12, MGAM2, MGAT5, MGP, MGRN1, MGST3, MICA, MICAL2, MICAL3, MICB, MICOS13, MICU2, MID1, MIDEAS,
MIEF1, MIPOL1, MLEC, MLXIP, MMD, MME, MMP14, MMP15, MMP2, MMP28, MND1, MNDA, MORF4L1, MPP2, MRAS, MRGPRX2, MRGPRX3, MRPL33, MRPL42, MRPL50, MRPS16, MRPS21, MRPS33, MRPS6, MRTFA,
MSANTD4, MT1X, MT2A, MTA2, MTCL2, MTERF1, MTF1, MTHFD2L, MTHFS, MTLN, MTMR10, MTMR12, MTMR14, MTMR4, MTOR, MTR, MYB, MYBBP1A, MYBPC1, MYD88, MYH10, MYH14, MYH9, MYL12A, MYL12B,
MYL9, MYLK, MYO10, MYO9B, MZT1, NAA50, NACA, NACC1, NACC2, NAE1, NALCN, NAMPT, NANOS1, NAT10, NAT14, NAV1, NAV2, NBEA, NBEAL2, NCAM1, NCDN, NCK1, NCKIPSD, NCOA1, NCOA5,
NCOA6, NCS1, NDRG1, NDST1, NDUFA1, NDUFA12, NDUFA3, NDUFA5, NDUFB1, NDUFB4, NDUFB5, NDUFB6, NDUFS5, NEDD1, NEDD4L, NEDD9, NEK6, NEO1, NES, NEU3, NEURL1B, NFASC, NFATC2IP, NFATC3, NFE2L3,
NFIA, NFIB, NFIX, NFKBIZ, NFRKB, NFYB, NGEF, NHS, NHSL1, NIBAN1, NIPA2, NIPSNAP3A, NIPSNAP3B, NME1, NOAZFP, NOC2L, NOCT, NOL4L, NOL6, NOL9, NOLC1, NOM1, NOP10, NOP14, NOP9,
NOTCH1, NOTCH2, NOTCH3, NPLOC4, NPTXR, NR3C1, NRTN, NSA2, NSF, NSMF, NSUN2, NT5C3A, NT5DC1, NT5DC3, NT5E, NTNG1, NTRK2, NUCKS1, NUDCD2, NUDT12, NUP155, NUP214, NUP43, NUP50, NUP98,
NUPR1, OBSL1, OCIAD1, OCIAD2, OCLN, ODR4, OSBPL2, OSR1, OTUD7B, P3H3, PADI2, PADI3, PAFAH1B2, PAFAH2, PAK2, PALLD, PAN2, PANX1, PBX1, PBX2, PCBP4, PCDH7, PCED1A, PCNX3, PCSK5,
PCSK6, PCYOX1, PCYT1A, PDCD11, PDGFA, PDGFB, PDK4, PDLIM2, PDLIM5, PDPR, PECAM1, PES1, PEX26, PFDN2, PFDN4, PFDN5, PFKP, PGAM1, PGAM4, PGAM5, PHF19, PHF8, PHLDA1, PHLDB2, PHLPP2,
PHRF1, PI4KA, PIGQ, PIP4K2A, PIP4K2B, PIP5K1A, PITX1, PKIB, PLA2G15, PLA2G4A, PLA2R1, PLAT, PLCB3, PLCG2, PLEC, PLEKHA6, PLEKHB2, PLEKHG2, PLEKHM3, PLIN3, PLPP5, PLRG1, PLSCR1, PLXDC2, PLXND1,
PMEPA1, PNPO, POC1B, PODXL, POFUT1, POLD1, POLE, POLE4, POLH, POLR1A, POLR1B, POLR2A, POLR2D, POLR2K, POLR2L, POLR2M, POLR3A, POLR3H, POMK, PON2, POP1, PPARG, PPARGC1B, PPIL4, PPP1CC,
PPP1R15B, PPP1R37, PPP1R9B, PPP2R2B, PPP2R5D, PPRC1, PRDM4, PRDM8, PRELID3B, PRKAR2A, PRKDC, PRNP, PROCR, PROSER1, PRPF6, PRPF8, PRR12, PRR5L, PRSS22, PRSS23, PRUNE2, PSCA, PSG1, PSG3, PSG4,
PSG6, PSG7, PSG8, PSG9, PSIP1, PSMB9, PSMD2, PSME1, PTDSS1, PTGES, PTGFRN, PTHLH, PTN, PTPN14, PTPRJ, PTPRZ1, PTX3, PUM3, PVR, PYCARD, PYCR2, PYHIN1, QPCT, RAB11FIP3, RAB11FIP5,
RAB15, RAB26, RAB28, RAB3D, RAB5IF, RAB8A, RABL6, RAD54L2, RAF1, RALB, RALGPS2, RAP2B, RAPGEF1, RARRES1, RASA1, RASSF3, RASSF6, RASSF8, RBBP5, RBM14, RBM14-RBM4, RBM19, RBM28, RBSN, RBX1,
RCC2, RCCD1, RCN2, RCOR1, RECQL, RFXAP, RGMA, RGP1, RGS2, RGS9, RHBDF2, RIMKLA, RIMS3, RIN2, RIPK4, RIT1, RITA1, RMND5A, RNF144B, RNF150, RNF168, RNF169, RNF19A, RNF24, RNF31,
ROMO1, RORB, ROS1, RPA3, RPAP1, RPL12, RPL21, RPL22, RPL22L1, RPL27, RPL28, RPL31, RPL34, RPL35A, RPL36, RPL36A, RPL36AL, RPL37A, RPL37AP8, RPL38, RPL39, RPL7L1, RPLP1, RPLP2, RPRD2,
RPS11, RPS12, RPS19, RPS21, RPS24, RPS25, RPS26, RPS26P11, RPS27, RPS27A, RPS28, RPS29, RPS9, RPTOR, RREB1, RRP12, RRP1B, RSRC2, RUBCN, RUMY1, RUMY2, RUMY3, RUMY4, RUSC2, S100A10,
S100A11, S100A2, S100A4, S100A6, S100A8, S100A9, SAA1, SAA2, SACK1F, SAPCD2, SAR1A, SAT1, SATB1, SBF1, SCAMP5, SCAP, SCARA3, SCD, SCNN1B, SCOC, SCP2, SCPEP1, SCRN1, SCYL2, SDC2,
SDC3, SDCBP, SDHAF4, SDHD, SEC14L1, SEC16A, SEC23A, SEC24C, SEC61B, SEC61G, SELENBP1, SELENOF, SELENOI, SEM1, SEMA3A, SEMA3D, SEMA3F, SEMA6B, SEMA7A, SEPTIN7, SERF2, SERPINB1, SERPINB8, SERPINE1, SF3A1,
SF3B2, SF3B3, SF3B6, SFXN1, SGCE, SGK1, SGPL1, SH3BGRL, SH3BP4, SH3D19, SH3PXD2B, SHANK2, SHF, SHISA2, SHISA9, SIAE, SIK2, SIPA1L3, SKI, SKP1, SLC15A4, SLC16A3, SLC16A7, SLC20A1, SLC22A23,
SLC23A2, SLC25A15, SLC25A23, SLC25A44, SLC26A2, SLC26A6, SLC27A4, SLC27A5, SLC35B4, SLC35E1, SLC35E2A, SLC35E2B, SLC35F6, SLC37A2, SLC37A3, SLC38A12, SLC38A7, SLC39A10, SLC39A9, SLC43A2, SLC45A4, SLC48A1, SLC4A2, SLC4A7, SLC4A8,
SLC6A14, SLC6A15, SLC7A5, SLC7A6, SLFN5, SLITRK6, SLPI, SMARCA4, SMARCC1, SMARCD1, SMC1A, SMCR8, SMDT1, SMG6, SMIM19, SMIM30, SMOC1, SMPD4, SNCA, SNCG, SNRNP200, SNRNP27, SNRPD2, SNRPE, SNRPF,
SNRPG, SNRPGP15, SNX16, SNX27, SNX6, SOCS2, SOD1, SON, SOS2, SOSTDC1, SP8, SPAG1, SPAG16, SPARC, SPECC1L, SPEN, SPESP1, SPOCK1, SPRING1, SPRR2A, SPRR2B, SPRR2D, SPRR2E, SPRR2F, SPRR2G,
SPSB1, SPTAN1, SPTBN1, SPTBN2, SPTSSB, SQLE, SQOR, SRC, SRCIN1, SRF, SRGAP1, SRP14, SRP9, SRRD, SRSF5, SS18, SSH2, SSR4, ST3GAL1, ST3GAL2, STAC2, STAT3, STAU2, STK10, STK40,
SUB1, SUFU, SUMF1, SUPT6H, SURF4, SUSD6, SWAP70, SYF2, SYNM, SYPL1, TAF1A, TAF1D, TAGLN, TANC2, TBC1D15, TBC1D24, TBC1D9B, TBCA, TCEAL8, TCEAL9, TCOF1, TCP11L1, TCTN1, TDRD5, TECPR1,
TEKTIP1, TENT2, TET3, TEX2, TEX261, TFB1M, TFCP2L1, TFIP11, TGFA, TGFBR3, TGFBRAP1, THBS1, TIMCC, TIMM13, TJP1, TLE3, TLN1, TLN2, TLR4, TMA16, TMA7, TMA7B, TMED4, TMED8, TMEM120B,
TMEM127, TMEM128, TMEM131L, TMEM135, TMEM14B, TMEM14C, TMEM14DP, TMEM14EP, TMEM154, TMEM167B, TMEM245, TMEM258, TMEM45A, TMEM63A, TMEM63C, TMEM68, TMEM97, TMSB10, TMSB4X, TMX2, TMX4, TNC, TNFAIP8, TNFRSF10A, TNFRSF10B,
TNFRSF10C, TNFRSF10D, TNFSF14, TNFSF15, TNRC6C, TNS1, TNS4, TOMM40, TOMM7, TONSL, TOP3A, TOP3B, TOR1AIP2, TP53, TP53I11, TPM1, TPM2, TPRG1, TPRN, TRAF3, TRAK2, TRAM2, TRIM11, TRIM25, TRIM29,
TRIM35, TRIP12, TRIQK, TRMT10A, TRMT11, TRMT112, TRMT6, TRRAP, TRUB2, TSC2, TSC22D1, TSC22D2, TSPAN1, TSPAN33, TSR1, TTC8, TTI1, TTPAL, TTYH3, TUBA1A, TUBE1, TUBGCP4, TUFT1, TWF1, TWNK,
TWSG1, TXN, TXNDC17, TXNDC5, TXNIP, TYW3, UBA3, UBA52, UBE2E3, UBE2G2, UBE2O, UBE2Z, UBE3B, UBE4A, UBE4B, UBL5, UBN1, UBQLN4, UBR4, UFM1, UNC13B, UNC45A, UNC5B, UNC5CL, UQCC2,
UQCR10, UQCRB, UQCRH, UQCRHL, UQCRQ, URB1, URB2, UROS, USF2, USO1, USP22, USP40, USP7, UTP11, UXS1, UXT, VAMP4, VCL, VDR, VGLL3, VKORC1L1, VLDLR, VPS13D, VPS18, VPS51,
VPS53, VSIG10, VWDE, WBP1, WBP1L, WBP4, WDFY2, WDR1, WDR19, WDR37, WDR81, WFS1, WNK1, WNK2, WNT9A, WSB2, WWC1, WWP2, XDH, XPO5, XPO6, XPO7, XRCC4, YEATS2, YLPM1,
YPEL5, YWHAB, ZBED4, ZBED5, ZC3H12A, ZC3H3, ZC3H4, ZC3H6, ZC3HAV1, ZCCHC10, ZDHHC18, ZDHHC5, ZFAND1, ZFAND6, ZFTA, ZFYVE26, ZFYVE9, ZG16B, ZHX3, ZIC2, ZKSCAN2, ZNF112, ZNF142, ZNF235, ZNF25,
ZNF260, ZNF267, ZNF274, ZNF280D, ZNF395, ZNF462, ZNF496, ZNF512B, ZNF609, ZNF629, ZNF692, ZNF711, ZNF746, ZNF777, ZNF836, ZNF841, ZNFX1, ZSWIM8, ZZEF1
